# voltage-gated calcium channel activity involved in AV node cell action potential (GO:0086056)

Organism: Homo sapiens
Source: miEAA, GO Annotations indirect mature

microRNAs (76):
- hsa-miR-103a-3p
- hsa-miR-125a-3p
- hsa-miR-133a-3p
- hsa-miR-1343-5p
- hsa-miR-16-5p
- hsa-miR-185-3p
- hsa-miR-186-3p
- hsa-miR-19a-5p
- hsa-miR-19b-1-5p
- hsa-miR-19b-2-5p
- hsa-miR-203b-3p
- hsa-miR-204-5p
- hsa-miR-2052
- hsa-miR-208a-3p
- hsa-miR-208b-3p
- hsa-miR-211-5p
- hsa-miR-2110
- hsa-miR-26b-5p
- hsa-miR-29a-3p
- hsa-miR-3147
- hsa-miR-3150a-3p
- hsa-miR-3162-3p
- hsa-miR-3175
- hsa-miR-378a-5p
- hsa-miR-3934-5p
- hsa-miR-3938
- hsa-miR-4260
- hsa-miR-4270
- hsa-miR-4283
- hsa-miR-4300
- hsa-miR-4425
- hsa-miR-4441
- hsa-miR-4446-5p
- hsa-miR-4450
- hsa-miR-4487
- hsa-miR-4489
- hsa-miR-4492
- hsa-miR-4498
- hsa-miR-4505
- hsa-miR-450a-2-3p
- hsa-miR-4635
- hsa-miR-4667-3p
- hsa-miR-4680-5p
- hsa-miR-4731-5p
- hsa-miR-4755-5p
- hsa-miR-4780
- hsa-miR-5001-5p
- hsa-miR-5006-3p
- hsa-miR-5193
- hsa-miR-548u
- hsa-miR-5572
- hsa-miR-5591-5p
- hsa-miR-5787
- hsa-miR-623
- hsa-miR-640
- hsa-miR-6726-5p
- hsa-miR-6754-5p
- hsa-miR-6763-5p
- hsa-miR-6778-5p
- hsa-miR-6780b-3p
- hsa-miR-6790-3p
- hsa-miR-6791-5p
- hsa-miR-6810-5p
- hsa-miR-6821-3p
- hsa-miR-6825-5p
- hsa-miR-6857-5p
- hsa-miR-6865-3p
- hsa-miR-6883-3p
- hsa-miR-7106-5p
- hsa-miR-7158-3p
- hsa-miR-7161-5p
- hsa-miR-762
- hsa-miR-764
- hsa-miR-8087
- hsa-miR-920
- hsa-miR-939-5p
